hypertrophic cardiomyopathy 12
Rattus norvegicus, Alliance of Genome Resources disease annotations

A familial hypertrophic cardiomyopathy that has material basis in heterozygous mutation in the CSRP3 gene on chromosome 11p15.

Identifier: DOID:0110318
Synonyms: cardiomyopathy familial hypertrophic 12; CMH12
Parent terms: is a familial hypertrophic cardiomyopathy
Evidence codes: IEA electronic annotation

Associated genes (1):
- Csrp3 (cysteine and glycine rich protein 3): implicated via orthology, IEA based on CSRP3 (Hsa), Csrp3 (Mmu)
